Gene set: TG(18:2(9Z,12Z)/22:1(13Z)/20:2n6)
Species: Homo sapiens
Database: Harmonizome dataset HMDB Metabolites of Enzymes
Link: http://www.hmdb.ca/metabolites/HMDB52593
Set type: metabolite
Association: protein-metabolite associations by manual literature curation
Measurement: association by literature curation

Genes (34):
- APOA1 (apolipoprotein A1)
- APOA4 (apolipoprotein A4)
- APOA5 (apolipoprotein A5)
- APOB (apolipoprotein B)
- APOC3 (apolipoprotein C3)
- APOE (apolipoprotein E)
- CD36 (CD36 molecule (CD36 blood group))
- CEL (carboxyl ester lipase)
- CES1 (carboxylesterase 1)
- CETP (cholesteryl ester transfer protein)
- CPT1A (carnitine palmitoyltransferase 1A)
- CPT1B (carnitine palmitoyltransferase 1B)
- CPT2 (carnitine palmitoyltransferase 2)
- DGAT1 (diacylglycerol O-acyltransferase 1)
- DGAT2 (diacylglycerol O-acyltransferase 2)
- LIPA (lipase A, lysosomal acid type)
- LIPC (lipase C, hepatic type)
- LIPE (lipase E, hormone sensitive type)
- LIPF (lipase F, gastric type)
- LIPG (lipase G, endothelial type)
- LPL (lipoprotein lipase)
- MGLL (monoglyceride lipase)
- MOGAT1 (monoacylglycerol O-acyltransferase 1)
- MOGAT2 (monoacylglycerol O-acyltransferase 2)
- MOGAT3 (monoacylglycerol O-acyltransferase 3)
- MTTP (microsomal triglyceride transfer protein)
- P4HB (prolyl 4-hydroxylase subunit beta)
- PLB1 (phospholipase B1)
- PNLIP (pancreatic lipase)
- PNLIPRP1 (pancreatic lipase related protein 1)
- PNLIPRP2 (pancreatic lipase related protein 2 (gene/pseudogene))
- PNPLA3 (patatin like domain 3, 1-acylglycerol-3-phosphate O-acyltransferase)
- PNPLA4 (patatin like domain 4, phospholipase and triacylglycerol lipase)
- SLC27A1 (solute carrier family 27 member 1)
